# granular component

Organism: Sus scrofa
Source: Gene Ontology annotations
Aspect: cellular component
Evidence codes: IEA electronic annotation; ISS sequence or structural similarity

A structure found in the nucleolus, which contains nearly completed preribosomal particles destined for the cytoplasm.

Genes annotated directly (4):
- CDKN2AIP (CDKN2A interacting protein): located in, IEA
- FBL (fibrillarin): located in, IEA
- RRP1B (ribosomal RNA processing 1B): located in, IEA
- CLEC3B (C-type lectin domain family 3 member B): located in, ISS; IEA

Identifier: GO:0001652
Parent terms: is a cellular anatomical structure; part of nucleolus
